# ARRDC3-AS1

Organism: Homo sapiens
Source: Enrichr library lncHUB lncRNA Co-Expression
Set type: genes whose expression correlates most with the named gene across public RNA-seq samples
Resource: https://amp.pharm.mssm.edu/lnchub/

Genes (100):
- ACTR3C (actin related protein 3C)
- ADAM20 (ADAM metallopeptidase domain 20)
- AGO3 (argonaute RISC catalytic component 3)
- ANKAR (ankyrin and armadillo repeat containing)
- ANKRD36 (ankyrin repeat domain 36)
- ANKRD36B (ankyrin repeat domain 36B)
- ANKRD36C (ankyrin repeat domain 36C)
- ANKRD61 (ankyrin repeat domain 61)
- ATAD2B (ATPase family AAA domain containing 2B)
- BDP1 (BDP1 general transcription factor IIIB subunit)
- BIRC6 (baculoviral IAP repeat containing 6)
- BLTP1 (bridge-like lipid transfer protein family member 1)
- BRWD1 (bromodomain and WD repeat domain containing 1)
- BTBD18 (BTB domain containing 18)
- C11orf65 (chromosome 11 open reading frame 65)
- CCDC144A (coiled-coil domain containing 144A)
- CCDC7 (coiled-coil domain containing 7)
- CPLANE1 (ciliogenesis and planar polarity effector complex subunit 1)
- EBLN2 (endogenous Bornavirus like nucleoprotein 2)
- ERCC6L2 (ERCC excision repair 6 like 2)
- EXPH5 (exophilin 5)
- GCNT7 (glucosaminyl (N-acetyl) transferase family member 7)
- GDAP2 (ganglioside induced differentiation associated protein 2)
- GJA9 (gap junction protein alpha 9)
- GPR18 (G protein-coupled receptor 18)
- GPR52 (G protein-coupled receptor 52)
- HAPSTR1 (HUWE1 associated protein modifying stress responses)
- INO80D (INO80 complex subunit D)
- INTS6 (integrator complex subunit 6)
- KCNRG (potassium channel regulator)
- KIAA0825 (KIAA0825)
- KMT2C (lysine methyltransferase 2C)
- KRABD5 (KRAB domain containing 5)
- LCOR (ligand dependent nuclear receptor corepressor)
- LNPEP (leucyl and cystinyl aminopeptidase)
- MAK (male germ cell associated kinase)
- MAP3K2 (mitogen-activated protein kinase kinase kinase 2)
- MBD5 (methyl-CpG binding domain protein 5)
- MON2 (MON2 regulator of endosome-to-Golgi trafficking)
- MYSM1 (Myb like, SWIRM and MPN domains 1)
- N4BP2L2 (NEDD4 binding protein 2 like 2)
- NFAT5 (nuclear factor of activated T cells 5)
- NOTCH2NLA (notch 2 N-terminal like A)
- OCLM
- OR1L6 (olfactory receptor family 1 subfamily L member 6)
- OR2A2 (olfactory receptor family 2 subfamily A member 2)
- PBOV1 (prostate and breast cancer overexpressed 1)
- PHC3 (polyhomeotic homolog 3)
- POU5F2 (POU domain class 5, transcription factor 2)
- RBM12B (RNA binding motif protein 12B)
- RBM15 (RNA binding motif protein 15)
- RC3H1 (ring finger and CCCH-type domains 1)
- SHPRH (SNF2 histone linker PHD RING helicase)
- SMG1 (SMG1 nonsense mediated mRNA decay associated PI3K related kinase)
- SNX13 (sorting nexin 13)
- SPATA31G1 (SPATA31 subfamily G member 1)
- SPDYE1 (speedy/RINGO cell cycle regulator family member E1)
- SPDYE16 (speedy/RINGO cell cycle regulator family member E16)
- SPDYE2 (speedy/RINGO cell cycle regulator family member E2)
- SPDYE2B (speedy/RINGO cell cycle regulator family member E2B)
- SPDYE5 (speedy/RINGO cell cycle regulator family member E5)
- SPMIP2 (sperm microtubule inner protein 2)
- SREK1 (splicing regulatory glutamic acid and lysine rich protein 1)
- STX17 (syntaxin 17)
- TAS2R13 (taste 2 receptor member 13)
- TAS2R19 (taste 2 receptor member 19)
- TAS2R3 (taste 2 receptor member 3)
- TAS2R30 (taste 2 receptor member 30)
- TAS2R31 (taste 2 receptor member 31)
- TAS2R46 (taste 2 receptor member 46)
- TAS2R50 (taste 2 receptor member 50)
- TET2 (tet methylcytosine dioxygenase 2)
- TMEM161B (transmembrane protein 161B)
- TMPPE (transmembrane protein with metallophosphoesterase domain)
- TNRC6B (trinucleotide repeat containing adaptor 6B)
- TYW5 (tRNA-yW synthesizing protein 5)
- UBN2 (ubinuclein 2)
- USP45 (ubiquitin specific peptidase 45)
- VPS13A (vacuolar protein sorting 13 homolog A)
- VPS13B (vacuolar protein sorting 13 homolog B)
- VPS13C (vacuolar protein sorting 13 homolog C)
- WDR74 (WD repeat domain 74)
- XRN1 (5'-3' exoribonuclease 1)
- ZBED6 (zinc finger BED-type containing 6)
- ZBTB37 (zinc finger and BTB domain containing 37)
- ZDHHC21 (zDHHC palmitoyltransferase 21)
- ZNF124 (zinc finger protein 124)
- ZNF141 (zinc finger protein 141)
- ZNF407 (zinc finger protein 407)
- ZNF451 (zinc finger protein 451)
- ZNF460 (zinc finger protein 460)
- ZNF484 (zinc finger protein 484)
- ZNF493 (zinc finger protein 493)
- ZNF717 (zinc finger protein 717)
- ZNF782 (zinc finger protein 782)
- ZNF805 (zinc finger protein 805)
- ZNF808 (zinc finger protein 808)
- ZNF81 (zinc finger protein 81)
- ZNF852 (zinc finger protein 852)
- ZNF91 (zinc finger protein 91)
